Hyperexplexia
Homo sapiens, Enrichr library DisGeNET

Set type: genes associated with a disease
Resource: https://www.disgenet.org

Genes (13):
GLRB, ASNS, HEXA, ARHGEF9, KLC2, GARS1, SLC6A9, GPHN, SLC6A5, GM2A, EPHA3, GLRA1, GGTA1P
